Compound: Tumor necrosis factor alpha (TNF-alpha) inhibitors
Species: Homo sapiens
Database: DGIdb

Targets (50):
- ALPL (alkaline phosphatase, biomineralization associated): PharmGKB
- ARAP2 (ArfGAP with RhoGAP domain, ankyrin repeat and PH domain 2): PharmGKB
- C9orf72 (C9orf72-SMCR8 complex subunit): PharmGKB
- CD14 (CD14 molecule): PharmGKB
- CDKAL1 (CDKAL1 threonylcarbamoyladenosine tRNA methylthiotransferase): PharmGKB
- CERS6 (ceramide synthase 6): PharmGKB
- CHUK (component of inhibitor of nuclear factor kappa B kinase complex): PharmGKB
- CNPY4 (canopy FGF signaling regulator 4): PharmGKB
- CNTN5 (contactin 5): PharmGKB
- CSRP3 (cysteine and glycine rich protein 3): PharmGKB
- CST5 (cystatin D): PharmGKB
- CTNNA2 (catenin alpha 2): PharmGKB
- EYA4 (EYA transcriptional coactivator and phosphatase 4): PharmGKB
- FBXL19 (F-box and leucine rich repeat protein 19): PharmGKB
- FCGR2B (Fc gamma receptor IIb): PharmGKB
- GBP6 (guanylate binding protein family member 6): PharmGKB
- HLA-C (major histocompatibility complex, class I, C): PharmGKB
- IFNG (interferon gamma): PharmGKB
- IFNGR1 (interferon gamma receptor 1): PharmGKB
- IFNGR2 (interferon gamma receptor 2): PharmGKB
- IL12B (interleukin 12B): PharmGKB
- IL17A (interleukin 17A): PharmGKB
- IL18 (interleukin 18): PharmGKB
- IL1B (interleukin 1 beta): PharmGKB
- IL1RN (interleukin 1 receptor antagonist): PharmGKB
- IL23R (interleukin 23 receptor): PharmGKB
- IL5 (interleukin 5): PharmGKB
- IL6 (interleukin 6): PharmGKB
- IL9 (interleukin 9): PharmGKB
- JAK2 (Janus kinase 2): PharmGKB
- KLRC4 (killer cell lectin like receptor C4): PharmGKB
- LY96 (lymphocyte antigen 96): PharmGKB
- MAFB (MAF bZIP transcription factor B): PharmGKB
- MAP3K1 (mitogen-activated protein kinase kinase kinase 1): PharmGKB
- MICA (MHC class I polypeptide-related sequence A): PharmGKB
- MOB3B (MOB kinase activator 3B): PharmGKB
- NLRP3 (NLR family pyrin domain containing 3): PharmGKB
- PGLYRP4 (peptidoglycan recognition protein 4): PharmGKB
- PON1 (paraoxonase 1): PharmGKB
- SLC12A8 (solute carrier family 12 member 8): PharmGKB
- TAP1 (transporter 1, ATP binding cassette subfamily B member): PharmGKB
- TBX21 (T-box transcription factor 21): PharmGKB
- TLR2 (toll like receptor 2): PharmGKB
- TLR4 (toll like receptor 4): PharmGKB
- TLR5 (toll like receptor 5): PharmGKB
- TLR9 (toll like receptor 9): PharmGKB
- TNFAIP3 (TNF alpha induced protein 3): PharmGKB
- TNFRSF10A (TNF receptor superfamily member 10a): PharmGKB
- TNFRSF1A (TNF receptor superfamily member 1A): PharmGKB
- ZNF816 (zinc finger protein 816): PharmGKB
